Organism: Homo sapiens
Source: miEAA, GO Annotations indirect mature

microRNAs (30):
- hsa-let-7d-5p
- hsa-miR-101-3p
- hsa-miR-125a-5p
- hsa-miR-138-1-3p
- hsa-miR-138-5p
- hsa-miR-141-3p
- hsa-miR-144-3p
- hsa-miR-153-3p
- hsa-miR-153-5p
- hsa-miR-154-5p
- hsa-miR-16-5p
- hsa-miR-181a-5p
- hsa-miR-200a-3p
- hsa-miR-200b-3p
- hsa-miR-200c-3p
- hsa-miR-203a-3p
- hsa-miR-205-5p
- hsa-miR-215-5p
- hsa-miR-221-3p
- hsa-miR-222-3p
- hsa-miR-30c-5p
- hsa-miR-30e-5p
- hsa-miR-320a-3p
- hsa-miR-335-5p
- hsa-miR-338-3p
- hsa-miR-34a-5p
- hsa-miR-429
- hsa-miR-4782-3p
- hsa-miR-590-3p
- hsa-miR-708-5p

microRNA set: regulation of melanosome organization (GO:1903056)
